Organism: Homo sapiens
Source: Probes & Drugs

Targets (8):
- DNAB: biochemical pActivity 4.51
- FFP: biochemical pActivity 4.2
- NCOR2 (nuclear receptor corepressor 2): biochemical pActivity 6.3
- NR2E3 (nuclear receptor subfamily 2 group E member 3): biochemical pActivity 6.13
- PPARG (peroxisome proliferator activated receptor gamma): biochemical pActivity 6.3
- RAB9A (RAB9A, member RAS oncogene family): biochemical pActivity 5.5
- RAD51 (RAD51 recombinase): biochemical pActivity 5.29
- TGR: biochemical pActivity 4.3

Compound: GNF-PF-2893
